membrane lipid metabolic process
Homo sapiens, Harmonizome dataset GO Biological Process Annotations 2023

The chemical reactions and pathways involving membrane lipids, any lipid found in or associated with a biological membrane. (Gene Ontology, GO_0006643)

Link: http://amigo.geneontology.org/amigo/term/GO_0006643
Set type: biological process
Association: gene-biological process associations from curated gene annotations
Measurement: association by literature curation

Genes (18):
- CERKL (CERK like autophagy regulator)
- ALOXE3 (arachidonate epidermal lipoxygenase 3)
- B4GALT4 (beta-1,4-galactosyltransferase 4)
- ARV1 (ARV1 fatty acid homeostasis modulator)
- MGST2 (microsomal glutathione S-transferase 2)
- ST3GAL6 (ST3 beta-galactoside alpha-2,3-sialyltransferase 6)
- AGMO (alkylglycerol monooxygenase)
- CYP1B1 (cytochrome P450 family 1 subfamily B member 1)
- TEX2 (testis expressed 2)
- ACER1 (alkaline ceramidase 1)
- TECR (trans-2,3-enoyl-CoA reductase)
- ALOX12B (arachidonate 12-lipoxygenase, 12R type)
- SERINC1 (serine incorporator 1)
- ST6GALNAC4 (ST6 N-acetylgalactosaminide alpha-2,6-sialyltransferase 4)
- SMPDL3B (sphingomyelin phosphodiesterase acid like 3B)
- SPTLC1 (serine palmitoyltransferase long chain base subunit 1)
- GAL3ST1 (galactose-3-O-sulfotransferase 1)
- FUT2 (fucosyltransferase 2 (H blood group))
